# Zmiz1

Organism: Mus musculus
Source: miEAA, miRTarBase mature

microRNAs (7):
mmu-miR-1905, mmu-miR-1953, mmu-miR-203-3p, mmu-miR-3075-5p, mmu-miR-324-3p, mmu-miR-345-5p, mmu-miR-541-5p
